Organism: Mus musculus (genes given as human orthologs)
Source: Harmonizome dataset MPO Gene-Phenotype Associations
Set type: phenotype
Association: gene-phenotype associations from phenotyping studies of knockout mice
Measurement: association by various assays depending on phenotype

Genes (66):
- ACVR2A (activin A receptor type 2A)
- AKAP9 (A-kinase anchoring protein 9)
- ATM (ATM serine/threonine kinase)
- CDKN1C (cyclin dependent kinase inhibitor 1C)
- CLCN2 (chloride voltage-gated channel 2)
- CPEB1 (cytoplasmic polyadenylation element binding protein 1)
- CSF1 (colony stimulating factor 1)
- CYP19A1 (cytochrome P450 family 19 subfamily A member 1)
- CYP26A1 (cytochrome P450 family 26 subfamily A member 1)
- CYP7B1 (cytochrome P450 family 7 subfamily B member 1)
- DACT1 (dishevelled binding antagonist of beta catenin 1)
- DHH (desert hedgehog signaling molecule)
- DMRT1 (doublesex and mab-3 related transcription factor 1)
- DMRT3 (doublesex and mab-3 related transcription factor 3)
- DMRTC2 (DMRT like family C2)
- EFNB2 (ephrin B2)
- ESR1 (estrogen receptor 1)
- FGF9 (fibroblast growth factor 9)
- FGFR2 (fibroblast growth factor receptor 2)
- FOXP3 (forkhead box P3)
- FSHR (follicle stimulating hormone receptor)
- GADD45G (growth arrest and DNA damage inducible gamma)
- GDF7 (growth differentiation factor 7)
- GGT1 (gamma-glutamyltransferase 1)
- HOXA10 (homeobox A10)
- HOXA13 (homeobox A13)
- INSL3 (insulin like 3)
- KIF18A (kinesin family member 18A)
- KIF7 (kinesin family member 7)
- KISS1 (KiSS-1 metastasis suppressor)
- KPNA1 (karyopherin subunit alpha 1)
- LACTB2 (lactamase beta 2)
- LHCGR (luteinizing hormone/choriogonadotropin receptor)
- LHFPL2 (LHFPL tetraspan subfamily member 2)
- LHX3 (LIM homeobox 3)
- LRP2 (LDL receptor related protein 2)
- MAP3K4 (mitogen-activated protein kinase kinase kinase 4)
- MKS1 (MKS transition zone complex subunit 1)
- NR0B1 (nuclear receptor subfamily 0 group B member 1)
- NR5A1 (nuclear receptor subfamily 5 group A member 1)
- PAX8 (paired box 8)
- PBX1 (PBX homeobox 1)
- PGR (progesterone receptor)
- PLEKHA1 (pleckstrin homology domain containing A1)
- PSMC3IP (PSMC3 interacting protein)
- RDH10 (retinol dehydrogenase 10)
- ROR2 (ROR family WNT receptor 2)
- RSPO1 (R-spondin 1)
- SAFB (scaffold attachment factor B)
- SALL4 (spalt like transcription factor 4)
- SCRIB (scribble planar cell polarity protein)
- SESTD1 (SEC14 and spectrin domain containing 1)
- SGPL1 (sphingosine-1-phosphate lyase 1)
- SH2B1 (SH2B adaptor protein 1)
- SIRT1 (sirtuin 1)
- SLC14A1 (solute carrier family 14 member 1 (Kidd blood group))
- SMAD1 (SMAD family member 1)
- SPO11 (SPO11 initiator of meiotic double strand breaks)
- SRY (sex determining region Y)
- TCF21 (transcription factor 21)
- TIMP1 (TIMP metallopeptidase inhibitor 1)
- TMPRSS6 (transmembrane serine protease 6)
- WNT4 (Wnt family member 4)
- WNT5A (Wnt family member 5A)
- WNT7A (Wnt family member 7A)
- WT1 (WT1 transcription factor)

Gene set: abnormal reproductive system development
developmental anomaly of any of the organs involved in the reproductive system (Mammalian Phenotype Ontology, MP_0003936)
Link: http://www.informatics.jax.org/searches/Phat.cgi?id=MP:0003936
